Organism: Homo sapiens
Source: miEAA, NPInter precursor

microRNAs (1):
- hsa-mir-421

microRNA set: NONHSAG025339
